18005044-TableS3b
Homo sapiens, Harmonizome dataset GeneSigDB Published Gene Signatures

Study: PMID:18005044
Link: http://genesigdb.org/genesigdb/signaturedetail.jsp?signatureId=18005044-TableS3b
Set type: PubMedID
Association: gene-PubMedID associations by PubMedID of publication reporting gene signature
Measurement: association by data aggregation

Genes (78):
- ADM (adrenomedullin)
- ARHGDIB (Rho GDP dissociation inhibitor beta)
- ARVCF (ARVCF delta catenin family member)
- BAD (BCL2 associated agonist of cell death)
- BAX (BCL2 associated X, apoptosis regulator)
- BCL2L1 (BCL2 like 1)
- BIRC7 (baculoviral IAP repeat containing 7)
- BMP10 (bone morphogenetic protein 10)
- CALCA (calcitonin related polypeptide alpha)
- CCL15 (C-C motif chemokine ligand 15)
- CCL5 (C-C motif chemokine ligand 5)
- CCN1 (cellular communication network factor 1)
- CD1D (CD1d molecule)
- CD2 (CD2 molecule)
- CD22 (CD22 molecule)
- CD38 (CD38 molecule)
- CD84 (CD84 molecule)
- CD86 (CD86 molecule)
- CDH13 (cadherin 13)
- CHST4 (carbohydrate sulfotransferase 4)
- CIDEB (cell death inducing DFFA like effector b)
- CNTN1 (contactin 1)
- COL16A1 (collagen type XVI alpha 1 chain)
- CSF1 (colony stimulating factor 1)
- CX3CR1 (C-X3-C motif chemokine receptor 1)
- DFFB (DNA fragmentation factor subunit beta)
- DSC2 (desmocollin 2)
- ECE2 (endothelin converting enzyme 2)
- EFNA4 (ephrin A4)
- EFNB2 (ephrin B2)
- EFNB3 (ephrin B3)
- FASTK (Fas activated serine/threonine kinase)
- GMDS (GDP-mannose 4,6-dehydratase)
- ICAM2 (intercellular adhesion molecule 2)
- ICAM3 (intercellular adhesion molecule 3)
- IFNA7 (interferon alpha 7)
- IFRD2 (interferon related developmental regulator 2)
- IGSF1 (immunoglobulin superfamily member 1)
- INHBA (inhibin subunit beta A)
- ITGA5 (integrin subunit alpha 5)
- ITGB2 (integrin subunit beta 2)
- ITGB4 (integrin subunit beta 4)
- JAM2 (junctional adhesion molecule 2)
- L1CAM (L1 cell adhesion molecule)
- LGALS4 (galectin 4)
- LMAN2L (lectin, mannose binding 2 like)
- LTB (lymphotoxin beta)
- MAPK8IP2 (mitogen-activated protein kinase 8 interacting protein 2)
- MPZ (myelin protein zero)
- NEUROG1 (neurogenin 1)
- NMB (neuromedin B)
- NPHP4 (nephrocystin 4)
- NUDT2 (nudix hydrolase 2)
- NUDT3 (nudix hydrolase 3)
- PCDH1 (protocadherin 1)
- PLXNC1 (plexin C1)
- POU4F1 (POU class 4 homeobox 1)
- PRLR (prolactin receptor)
- PRX (periaxin)
- RET (ret proto-oncogene)
- SCARB1 (scavenger receptor class B member 1)
- SELE (selectin E)
- SELL (selectin L)
- SELP (selectin P)
- SEMA3B (semaphorin 3B)
- SIGLEC7 (sialic acid binding Ig like lectin 7)
- SIPA1 (signal-induced proliferation-associated 1)
- SMURF1 (SMAD specific E3 ubiquitin protein ligase 1)
- SPHK2 (sphingosine kinase 2)
- SYMPK (symplekin scaffold protein)
- TFAP2C (transcription factor AP-2 gamma)
- TFIP11 (tuftelin interacting protein 11)
- TLN2 (talin 2)
- TNFRSF6B (TNF receptor superfamily member 6b)
- TRAF5 (TNF receptor associated factor 5)
- TUSC2 (tumor suppressor 2, mitochondrial calcium regulator)
- VWF (von Willebrand factor)
- ZNF3 (zinc finger protein 3)
